Organism: Homo sapiens
Source: Harmonizome dataset GAD Gene-Disease Associations
Set type: disease
Association: gene-disease associations curated from genetic association studies
Measurement: genetic association by data aggregation from genome-wide association and other genetic association studies

Genes (20):
ERCC2, IL13, ALAD, EGF, XRCC3, XRCC1, ABCB1, ADAM33, EGFR, MGMT, PON1, RAD54L, TP53, MMP1, PTGS2, IL4R, BICRA, PTEN, RAD51, PRKDC

Set: brain cancer
A central nervous system cancer that is characterized by the growth of abnormal cells in the tissues of the brain. (Human Disease Ontology, DOID_1319)
